Transcription factor: AHR (aryl hydrocarbon receptor) (part 3 of 4)
Species: Homo sapiens
Database: TFLink, small- and large-scale evidence

Targets, continued:
ELL3, PRRG2, GPD1L, DCUN1D5, EDF1, TTC32, DIS3L2, CCDC183, MARVELD2, MYO15A, MX2, SH2D6, B4GALT4, AIMP1, SLC25A32, PLEKHM3, IVD, ZC3H12D, RBM23, TRIM24, GADL1, RICTOR, SLITRK6, TBC1D24, KIF18A,
ZFP36L2, TTC5, EBP, COASY, DENND4A, CTSD, AP1G1, FAM32A, ATOX1, RPH3A, KCND1, SLC7A11, FABP1, MINK1, KANK3, HM13, CCM2, PAK4, ANTKMT, NKX2-2, ZIC2, NDST1, CYP26B1, MAD1L1, SUFU,
MIGA2, ACTB, MT-ND6, EHBP1, ZMYM5, NXN, TMEM64, USB1, TAB1, SLC16A6, COLGALT2, LRP5, PGS1, TBC1D9B, RPL22L1, ENOX2, ATP5MG, FA2H, OR2AJ1, UNG, ZNF286A, TARBP1, NCKAP1, HOXA6, MCMDC2,
FEM1C, GPR135, COXFA4, CABIN1, GTPBP6, ZNF321P, PDF, IRF9, TRAJ10, H2AC14, KCNJ5-AS1, KDM5C, EEF1AKMT3, NHLRC3, KIF11, MRPS17, LIPA, HNRNPUL2-BSCL2, LRRC14B, RIOK2, ARHGEF17, BAAT, RYR1, CWC25, NUDT12,
ACAP2, NR2E1, EID1, DOP1B, ZFPM2, PHYHD1, INSR, FLNB, ACAD11, DMXL2, NUDT8, ROCK2, PTPA, ZFP69B, NFKBIB, SERHL2, EIF3M, NUP155, NRSN2, STIM1, SPR, STYX, EFCAB3, SHCBP1L, SULT2B1,
RNF8, AASDHPPT, PKP1, CTNNA3, DNAJC18, ATP5MC2, BCL2L11, SKAP2, PPP2R5E, FUBP1, TSNAX-DISC1, ZFP64, SLC6A6, RBIS, MYO1G, SLC2A8, MIA2, MAB21L3, LARP4, METTL2B, UGP2, APMAP, ASPN, PDE12, FOXN4,
TMEM38B, PRR14, DNAAF1, SRRM3, TOMM40, PDZD11, STAT2, PRIMPOL, DCN, PPP2CB, ELP2, EPHA6, HMGA2, WHRN, ABCB6, LSR, KIAA1143, ATF6, SLC12A4, CUEDC2, TRAV36DV7, LMO7DN, LARP1B, NUMA1, IFT122,
MBD6, SERPINA5, EYA1, CYP24A1, PARVA, AWAT1, ACOT7, ESRP1, RTRAF, ATG9B, ERMN, VRK1, ERV3-1, ST3GAL5, MS4A7, SF3B2, DNAJC12, SETD2, NOMO1, PTPDC1, CUL1, CHURC1-FNTB, PACS2, CSTPP1, RAB23,
ARFGAP2, DHDDS, UBE2D2, GFM1, VDAC2, BLM, GJD3, SLC44A2, EMILIN2, CHP1, FZD7, PCNX1, PFKP, DPM2, RPS6KA2, THRAP3, GPX2, YY1, APC2, NRM, NR1H3, IQSEC1, DHCR24, LOC730098, E2F3,
R3HDM2, FBXO42, PLAU, GTSF1, NRAS, CHRNA7, DHX36, SURF1, MND1, MIA3, DPH3, CTSS, BUB1, CDIPT, DDX11, SLC60A1, SYNE2, PSMG3, TRAPPC12, ATG9A, IMPDH2, PRKD2, IDH3A, AURKA, NUP62,
SGO2, PNPLA3, NPAT, IMPA1, C1orf159, RASIP1, SNAP23, MYL5, CCN6, MDH1B, BORCS5, LARS1, HOXB5, WNT1, C1GALT1C1L, SELENOF, PTER, SNX17, ODC1, WDTC1, DHX57, SLC35A1, ZNF511-PRAP1, TKFC, SLC6A1,
CENPU, GPRC5C, GOLT1B, NDUFV1, VKORC1L1, UBE2V2, CSRP2, GID4, GNAQ, WDR90, DDC, SMIM10L2A, PTRH2, CD163L1, DUSP10, UTP18, CLASP1, COQ8A, UBL4B, CCT7, CFAP144, TLCD3A, NDUFS5, CTDSPL2, RMI1,
RAB9A, CFAP46, TSEN54, PSD, USP40, ZNF136, KRT18, NFASC, SEMA4C, MS4A4E, FSD2, CHPT1, UBXN2B, RNASEK, PTOV1, PACRGL, ONECUT1, MRPS24, ITGB7, MAEL, CXXC1, C2CD5, ANKHD1-EIF4EBP3, PIGA, FAM163A,
METTL4, OSGEPL1, AQP3, HECTD3, DTD1, EPN3, MBD1, SBF1, EFCAB7, C20orf203, GABBR1, PPP1CB, MASP1, MSRB3, DIS3, TGIF2, GPRC5A, TBC1D2, DUS3L, SCARA5, UBE2N, HIPK3, ATP1A2, MANSC1, DOC2A,
NSMF, SULF2, BTBD19, CHD2, GLUD1, CEBPD, RCBTB1, FAM178B, IL1B, RASL12, CLASRP, PDCD5, HCLS1, TEP1, ASAP2, NAA60, NOMO2, NIPSNAP3B, B4GALT1, DNMT3B, MMUT, EXOC6B, BOK, DDX1, SERPINB6,
LTBP1, ZNF12, MACO1, LRP6, ACAP3, SOX5, FCN1, NAGK, IGSF9B, COL3A1, SUPT20H, MIEF2, MMP15, GIPC2, SERAC1, HDAC7, PPME1, DLG4, PA2G4, RFC1, FGD6, HSD17B12, JPH2, LTO1, ZNF570,
LBH, ANKRD22, PCSK1, L3MBTL1, PRDX2, ACP6, TTPA, ZNF385A, AGO1, S100A10, PROSER2, BCKDK, ELOB, WNT7B, MTG2, BNIPL, SPHK2, VPS13C, MED29, ACAD9, SS18L1, AUTS2, ATP2B1, CCNDBP1, SPIRE1,
SGO1, RUMY2, DCAF4, EFNB1, RPUSD1, SUGP2, MAGIX, PPP1R9A, RIMKLB, PLAG1, CRX, ANKRD42, ZNF888, SPSB2, KLHL24, FOXP2, GRIA2, ZNF256, ARF5, TADA1, AHCTF1, DLX6, CDC42BPG, GDI2, RNF224,
GLE1, KRT5, TSPYL4, ZBTB45, CERS5, ACTR1A, FBXO44, CCDC89, PRPF31, HSD11B1L, DNAJC25, TADA2B, MLKL, SEC14L6, PAIP2, PAIP2B, WDR47, AGBL5, SCNN1G, ALDH5A1, MC5R, PRRC2A, FBXO4, ZDHHC22, DPH7,
SFT2D1, SHQ1, HSP90AA1, KDELR2, TFF1, PFKL, LMF1, PAPSS1, SLC25A45, RELN, ZNF607, DTX3, HMCN2, CSNK1G2, RBFOX2, GADD45GIP1, MC1R, CLMB, MOCS1, MICOS10-NBL1, CCNO, TMEM138, LCN10, EPS8L2, HUS1,
ZNF25, SPINK2, ARPC5, CHST14, RPN1, CCS, HSPA2, PGLYRP2, RPS7, TRAJ33, XRCC3, RPS4X, CITED2, LYSMD4, RUSC2, GEMIN6, SCAMP5, CLASP2, UBL5, USP5, CCR1, AEBP2, ALKBH1, MAVS, NUFIP2,
PRDM11, TMEM26, GOLGA5, CLEC19A, CTSC, ZFP36L1, TNFRSF8, MOB4, RER1, PIK3R3, PRMT9, ZG16B, SCN3A, RBM12B, TFAP2A, DERPC, N4BP3, SCN4B, RIMBP2, SPART, TMEM208, ENTR1, RPLP1, CDK4, MAPK7,
BCCIP, TOPBP1, LRRFIP1, ZNF778, SYCE1L, ISL2, DEPDC1, RHOH, SDHD, ANKRD31, MRPL44, RUVBL2, ETNPPL, XIRP2, BUD31, CREBBP, PRR3, C12orf76, MRPL49, COXFA4L2, POLR1E, ADGRF4, AKTIP, SEPTIN12, SP2,
SPECC1L, TMEM230, CDS2, CERCAM, PTPN11, MAPT, MYO5C, SNX18, RSBN1L, CHRM3, CRK, IGLV9-49, CYP26C1, PDE4C, CENPX, DAB2IP, ASMTL, TNFAIP8, STAMBP, PPIC, CLIP2, LACTBL1, NAGLU, VWA2, DGUOK,
NAALADL2, NOBOX, RSPO2, HOXA2, PKIG, AKAP8, SWI5, SNX8, C14orf93, C20orf204, ZFYVE28, TBC1D1, WNK3, ORC3, SEL1L3, SLC9D1, UBL3, ITCH, ZNF544, CORO7-PAM16, TBK1, STAM2, FARSA, ARAP2, GLB1,
ZBTB42, LCN6, RAMAC, ADH5, CNOT10, DES, MAL2, ZNF749, PLXNB2, PYM1, RMND5A, SPN, DPPA3, CAPN5, MRGBP, RPS16, SPMIP5, DMRT1, ATAD2B, TCTA, PSMD2, SMURF2, SELENOT, EEF1A1, CLDN4,
INPP4B, OR1L6, PABPC1L, ZNF575, CR1L, ASXL3, MEF2A, GARIN5A, GAA, NOP58, F13A1, CTU1, DIAPH1, ADK, ALKBH3, RUNX1, U2AF2, AK4, SERPINA1, SAR1B, TARDBP, IKBKE, SLC17A5, MROH1, EDN3,
SCRT2, MIR9-1HG, PLSCR4, ZNF121, CCT4, MECOM, OVOL2, MED25, SLC22A11, NOM1, SENP7, SETD3, NUP210, RILP, RHBDF2, ADCY6, PPAN, VMP1, FRZB, URB2, KIF5B, TBP, MPV17L2, PEX12, SGSM1,
FUT5, AVPR1A, RFX6, VAMP1, S100A3, SMU1, EIF2B3, SACK1A, MTTP, HAUS4, KIDINS220, INTS12, SIN3B, ATF6B, ZNF92, NHLRC1, FKSG59, NDUFS8, SEC11C, BHLHE40, LAPTM4A, EIF3K, NUP43, MRPS27, TASOR2,
GNPTG, LTA4H, PRCD, MAN2A2, PCDHGC3, NUP210L, MRM3, RIDA, TF, GOLM1, MYOCD, ARL2-SNX15, CDKL5, NCK2, VKORC1, TSC2, SP3, INTS13, PAN3, ANKRA2, ZNF318, KLHL5, IPMK, ARHGEF3, TMEM147,
RAB11A, FDXR, HLA-DRB5, ZNF630, CWC15, CSKMT, TTLL9, PSMD11, SIRT2, KIF1B, RBBP7, METTL2A, YIPF7, FLII, ZNF33B, IFI27L1, CD55, MRPS31, PAQR3, ARHGEF39, ETV4, GH2, NRXN3, ZBTB11, AKAP1,
LRTM2, MTLN, RPL18, DHX38, FAM182B, KCNA2, HOXC5, PRXL2B, KLK6, DBF4B, RABEP1, SLC12A2, KRTAP5-10, DIRC1, ZNF507, TNFRSF21, DNAJA2, GABRG3, SMG7, PFKFB2, RPP21, CAMKK2, TWF2, MOS, ZNF516,
ASPA, CAPNS1, KRT7, TRAM1, SMIM22, SYTL3, DZIP1L, ZSCAN23, HSPB9, WEE1, DNAJC11, SCN1A, MRPL43, PAX1, DEFA6, CTNNAL1, EID2, NCOA6, SHISA4, PNLIPRP1, CASP3, EHBP1L1, EFNA1, LRRC23, CRTC2,
RPF2, HCN2, EDN2, ZFX, DTWD1, MDM2, NUP58, SEMA3C, CLEC16A, FAF2, SETD5, TRDJ3, DENND3, CSTF3, SAP130, CFAP69, VARS2, CABCOCO1, TSNAX, TRGJ1, SH3BP2, TGM3, SF3B4, GLRB, RSPH14,
ZNF75A, SUMO2, RPF1, URB1, SEPTIN4, ETHE1, RNF40, CDCA4, HELZ2, ATP6AP2, KBTBD7, SLC16A3, CCT8, CYP51A1, MRPL40, RUSF1, LUZP2, C8orf44, RELCH, SPRY4, GRIK4, ANKRD40CL, PCDHGB4, GHSR, PDE8A,
LHX2, PPP2R2B, HOXB2, ZNF250, OARD1, F8, ACAD10, PLAAT1, TRIM11, HDHD5, SSNA1, SLC22A14, VAPB, RASL11B, EML5, LDLR, PRDM9, ATRX, ABCB1, PIK3CD, ENO3, FEN1, ARHGAP27, CATSPERD, NELFB,
FNDC7, RUNX2, ABCD3, RINL, IL26, LRRC75B, MFSD2A, TRAF7, GDF9, AP1G2, SUZ12, TMEM41B, EPHB6, SEL1L, DLX1, HNRNPM, KATNAL1, PRDX5, GFI1B, ASTE1, POGK, DNAJC19, GUCY2D, ADGRL1, DMRTA1,
RPL10, RBKS, PIK3IP1, SALL4, ATP6V1B2, ARHGDIB, SERPINA7, ISM2, ACAN, TNRC6A, CDADC1, STK31, MBOAT2, FAIM, SAGE1, GPR55, GLRX, FHIP2A, LYPD5, ABCC3, ZNF524, MCF2L2, C6orf132, NIN, CEP290,
RLIG1, FAM25C, PRR27, BLACE, SLC22A8, REPIN1, ZNF738, TMEM52, BMP4, SPEN, HSDL1, NCDN, MRPL9, INO80B, TNFRSF12A, PRMT2IP, TOR1B, SOCS3, PLAAT5, LEKR1, VPS37A, RHOA, NDUFA1, EIF4G2, PLCD3,
GNG13, DTNA, LRRC8A, TOP2B, NOMO3, CYB561, TRAJ3, ZNF598, ITPKB, MTA2, ANKS1B, KRTAP3-2, TRMT10B, BIVM, TMEM186, MAPK8IP2, KCTD4, TBPL2, SHB, CYSTM1, STARD5, ATP13A4, KRTAP19-2, NEU2, HTR2C,
ATP6V0E2, FBXL17, EML1, IARS2, TXNDC12, RSU1, BIRC3, CLDN19, CEP41, LRRIQ4, LCE3D, TERF1, CALR, INTS8, IL10RA, JHY, NDUFA3, GPAM, TCEANC2, NOS3, TMEM181, SHOC2, FAM241B, COMMD9, PCED1A,
LIX1, SLC45A4, EFTUD2, NT5C, ALDH16A1, LAMB3, C3orf38, PIF1, ATG4D, CDNF, TMEM141, CEP97, ZNF765, TDH, ZBTB35, PPA1, ADI1, EFCAB14, ANPEP, SESN3, ANO9, SLC51A, HACD3, PADI1, TEK,
CIT, KCNIP3, SPG21, MRPL34, EARS2, FCSK, TNFRSF18, MEF2B, RRM2B, ARHGAP17, HSPA8, OPCML, ST3GAL3, C2orf92, UBE2E3, ZNF226, PPP1CC, MAP1S, PDE6D, C10orf67, KLF4, NEGR1, KIAA0753, ZFAND3, SASH3,
MAP3K5, TRAJ59, EML6, MAP3K14, SIPA1, EIF4EBP2, ARG2, TECPR2, GPRIN2, ERICH5, CCNE2, GPN1, GRAMD2A, VILL, NOL6, PLEK2, KARS1, INTS2, TARBP2, DUT, CFDP1, GFY, NELFA, RXFP3, CLN3,
LEPROT, SORCS1, IL25, TMEM170B, TYSND1, PHAF1, ZNF419, GPNMB, IGF1R, RBCK1, MAPK15, SPTSSB, HINT1, ZNF681, RAB35, GTSE1, BORCS7, VEGFB, MED12L, MTARC2, SH3GL3, ZNF232, MORF4L2, DELE1, AQP8,
BCL2, SLC35H1, RAB34, ANKRD28, STX16-NPEPL1, LMO4, UBN2, AKT3, CCDC15, JAK1, ZNF585B, BTBD3, PELO, FAM53B, NAA50, RNF175, BMPER, LCMT1, GTPBP2, TBCE, CASTOR3P, EBF4, TMEM50B, PLEKHB2, ADAM8,
H2BC14, MPDZ, CYB561D1, HRNR, TBC1D17, MAP1LC3B, ACOX3, ZNF696, ZNF510, EHD1, NADK2, TMEM259, PHKG2, GNG2, CEACAM16, CDT1, C21orf91, ARL6IP5, IGSF23, FBXL14, CCDC22, ZDHHC16, IER5L, ZNF444, OLA1,
ZNF564, IRF5, METAP2, HOXA5, GKAP1, CACNA1G, ACSM1, MGAT4B, ZNF302, HIVEP3, CNN2, H2AC18, PIP4K2C, CDKN1B, QPCT, KCNK3, MAP3K3, CHCHD4, VSNL1, ZDHHC24, UBQLN2, PRKAG1, ALKBH5, GNGT2, USH2A,
S100A7A, SMCO2, ZNF93, SH2B2, PIK3C2G, TAF13, ANKRD18A, MAN1B1, RORC, NR1D1, CCDC47, STK38, SRSF5, CENPC, NKIRAS1, ANKUB1, PAMR1, TBL3, VIPR1, KLHL30, SUPV3L1, FITM2, EGFL8, MEGF9, ITGA1,
ELAVL3, CDC14B, SCARA3, ARHGAP18, RAB6A, TES, ATXN1L, SUGP1, FAM174B, SMPD4, TCF24, DVL2, SPOPL, SLC9B2, MRPL51, KIF20A, KLF6, VAPA, OR4K5, TRABD2A, SSBP1, BMPR1A, BANK1, ELOVL3, TIGAR,
UBE2H, KCNC3, ETAA1, FBXL20, OR52K1, C6orf163, DHDH, C5orf15, FUNDC2, EEIG2, LURAP1L, PTPRZ1, APOOL, PHYH, BASP1, ANKMY2, EGR2, MAPK13, TAP1, TEX52, GANC, FICD, PFAS, PCCA, FRAS1,
EZR, ESRRB, TOLLIP, INTS1, TMEM165, PALS2, ZNF74, CCDC187, ITGB1, LRRC10B, MICALL2, DLAT, CHID1, ZBTB3, MPV17, ARSD, VEZF1, ARV1, DAAM2, LINC03041, RC3H2, PDXK, SYT4, PEX6, MMP24,
ACTRT3, STRADB, WASHC5, ADAMTS18, CYP2U1, CLSTN3, EWSR1, HLA-DPA1, CCDC83, NEURL1, GNPAT, FAM228B, TLR5, ZNF30, PRSS55, CD302, HPS1, C6orf89, METTL15, USP6NL, PKN3, ODF1, SAXO1, CASP14, APBA2,
ACSS1, WDR31, ADGRA3, CYTIP, MCOLN1, HTR3D, SLC24A1, COPS3, DPYSL2, RBBP6, OVGP1, PHF6, SPACA6, CPLANE2, PRDM1, TMEM161A, RPGRIP1, HMGCR, CDA, REXO4, RGS20, RBM10, RPL26L1, USP35, PLA2G4F,
KLHL20, KLF10, MPI, ZMYND11, ATP13A1, SLC37A2, OSBPL11, SMO, MFSD12, ELAPOR2, BICDL2, CRTAC1, SLC39A1, MRPS25, ANKRD52, INPPL1, MIF, UBE2L5, ELK3, MAIP1, CCDC146, BATF2, TAMM41, RCL1, SMC2,
SUMF2, MAP2K3, MISFA, TMEM87B, ORC5, SLC46A3, SAV1, UBQLN1, ZNF451, ACKR3, TIPARP, COMMD7, ABLIM3, LYPD1, KAT2B, KCTD13, FCN2, TLR2, TNFSF9, GFI1, AASS, ABCB10, EBLN2, WDR36, C12orf60,
BMAL2, HASPIN, HSD17B8, SLC25A35, DNAJC8, H2BC1, RTBDN, NEK4, SLC15A3, SERPINI1, GPR18, ZNF449, TONSL, TRPC4AP, PPHLN1, APOLD1, RNF31, STXBP3, MACROH2A2, CYP4X1, REG4, ZNF441, NAA10, IFT46, ERCC3,
UBE2B, MINAR1, FGF9, GABPA, CTNNB1, CFAP90, STXBP5, ZNF254, SLC6A12, CFTR, IKBKG, ZNF639, CDC6, NFKBIL1, MRPS22, DOCK8-AS1, ZNF766, ADAR, SLC25A15, CDC34, AGXT2, PARD6B, SIGIRR, AREL1, AADACL2,
ESS2, DKK1, RPL35A, GSDMA, E2F6, RPP25L, PDE2A, ST7, SCO1, EMD, TMTC3, PI4K2A, HSPA4, C2orf15, POC1B, TMEM213, PRKCD, OASL, ZC3H8, HPRT1, ABCC11, MED15, ARL4D, ALKBH7, BTF3L4,
TMA7, KANSL1, SPRED1, ICAM5, MTO1, LRRC49, SLC16A13, NPHP3, NPRL3, TRAV41, CCNE1, ACP1, ASH2L, DYNLT2, PSPC1, CBX1, TM4SF5, ANKDD1B, SPATA1, ABHD12B, GPR107, TRIT1, CLN5, CIRSR, GFUS,
WHR1, ADORA3, ZNF324, ASZ1, RND3, NIF3L1, AZGP1, GNA11, SUGCT, MRM2, ARPC1A, AMD1, ACTR3B, KDM1A, LPIN3, SUN2, CLIC6, MMP24OS, MLXIPL, HAS3, ABHD17C, MLXIP, SCAI, CCDC93, SLC8A1,
SLC22A23, ZNF177, ZBTB34, HDAC6, POT1, CHD1L, ATL1, NFU1, IGSF8, PADI4, EGF, PHF21A, HSD17B7, CLCF1, PPIG, SSR1, POLR3GL, CASQ2, RAB11FIP1, PLIN2, LRRC53, NFATC2IP, PRPF3, USP28, NDFIP2,
MRPL2, MBD2, BNIP3L, PPIE, MOK, PICK1, GADD45A, YTHDF2, GRINA, ZNF490, ABHD12, IPO4, PPP2CA, ANKAR, USP24, ZNF396, RNF216, HDDC2, CYP2W1, RIMS1, CDCA8, CSPG4, TAFAZZIN, METTL8, NAT10,
CCDC92, MKKS, SIRT4, C16orf96, ST7L, PITX1, FNDC1, SNTN, PECR, ANKFY1, ATP23, TCP11L2, OR1J2, EFNA5, MASTL, NODAL, KDM8, CAGE1, POLA2, IKZF4, GPATCH2L, COL4A6, LHX6, RPL30, TNS2,
CRLF3, SLC66A3, AZI2, GUCY2F, SWT1, ITM2C, LIG1, APOL1, CENPE, HELQ, RETREG1, RAD23B, AACS, HPS6, HEMK1, PPIH, BABAM1, RPS6KB1, CRYM, AVL9, SEMA3E, HSCB, ZNF780B, VIM, ZC3H14,
ENOSF1, PTGER2, SESN2, CATSPER4, DYNC2LI1, PGAP1, GOLGA4, ZFAND4, RETN, HSPA1L, NOP56, SLC17A8, INO80C, ABCA3, FIZ1, PIGN, MR1, TENT4B, ACACA, FERMT3, KRTAP4-4, ACSS3, MMP16, TRAJ46, CDX1,
NKX3-2, RGS7, APAF1, NASP, PRDM15, LARS2, GPR176, KIF20B, CLDN7, TSPEAR, MROH6, DEDD2, PKLR, DENND10, ATG101, C1QTNF9, LPCAT4, JDP2, ADORA1, XRN2, RUFY3, ERCC2, IMMT, PNN, CTBS,
SAFB2, ERGIC2, CMC4, KDELR1, INCENP, ODAD4, SSX2IP, UBR7, IRF1, PRELID2, CDK5R2, PRDX3, ZNF789, SLC9A6, RFESD, RPL36, GPC1, POC5, NFKBID, BCAR1, BMI1, ERC2, JMJD7, MYB, SRP14,
CFAP20, LGALS12, MALSU1, METTL23, FIBP, CLEC2A, TPSG1, DYRK2, PRKAR1A, SLC30A7, GTF3C1, SOX8, FAM186A, SPACA5, NDUFB11, RAB14, NMRAL1, FASTKD2, NDUFS1, MED28, IQGAP3, CCDC42, CCDC186, PAXIP1, TMC4,
SLC25A11, PSMA4, FAU, CNP, EHD4, NLRP12, JAK2, FANCI, CENPT, TSPAN9, RPL10A, PRICKLE4, EP400P1, FBLN7, C2orf81, MED13L, SPAG9, RALYL, TP53, ARMC6, VSX2, RTN2, MTMR14, DACH1, RAB8B,
TP53I13, PEX1, MISO1, PANX3, ZNF707, APLP2, FN3K, RBM15, KCNQ1, ERLIN1, KRTAP21-2, ZDHHC3, ADAT2, GMEB1, CACNB1, KDM3B, AK2, ZBTB4, MSMO1, LRRC36, SPMIP8, PAXX, DRC2, SPRED2, ZDHHC14,
SIVA1, CABP1, FRMPD4, RNF4, ABHD14B, QRFP, TTPAL, GALNT4, NEK8, CFL1, PIGF, RPSA, IL4I1, RBMS1, ALKBH6, NXPE3, PLXDC1, CREB3, IGF2BP2, SLC35A5, PRELP, PSENEN, SDSL, MAP9, UGDH,
OXCT1, OPN5, NR4A3, IKBKB, TMEM170A, CDCA2, GTF2E2, CCND3, SBNO1, MAD2L2, CUL4B, ARRDC2, IFNAR1, C11orf91, NR3C1, NTPCR, TP53I3, SLC35C1, PLEKHG6, TMEM203, SCOC, PDLIM1, TICAM2, CIAPIN1, H2BC21,
ASF1A, RUVBL1, GNB1, ARID2, UBXN8, KDM4B, ZBBX, FARP2, PHLPP1, ZNF726, CCKAR, ATG7, GMPPA, SLC7A6, TLE1, RELA, WDR81, XRCC6, CD80, SLC37A1, RDH5, PLAGL2, TMEM254, SMIM5, ARHGEF25,
ARRDC1, BCL3, DYNC1LI1, BLVRA, CCDC91, UBB, GPATCH3, BTG2, ZNF304, ZNF587B, TOP2A, F2R, NOXO1, EFCAB12, TSLIG2, SMIM30, ZNF184, TRARG1, LOC102724159, GPR158, HERC1, SGCA, SLCO4A1, SCLY, MYO1H,
ZNF827, STEEP1, DESI2, ACYP2, CPAMD8, JRKL, BAG3, BBS1, C1QL3, TBC1D23, ABCG4, CD274, PM20D2, AGPAT5, MUTYH, COG6, EEFSEC, KLHL27, DDX55, REC8, HECA, CCDC198, ZDHHC8, DR1, ANAPC1,
PPP1R12B, TAF7, RARA, SNED1, NUCLEOLIN, SLC12A9, CLK3, PPIP5K2, POP5, RPL26, MARCHF9, NAB1, SPPL3, MOCS3, SNX2, PKN1, MLF1, HEATR6, MFAP1, SNRNP48, HDGF, OSTM1, SLC22A5, HNRNPF, DAZAP1,
ZNF773, ACAA2, KREMEN1, FKBP9, RPL34, RBM38, CDV3, NFIB, ANGPTL6, BANP, SHARPIN, BOLA1, CHD1, TRMT1, DTNB, WDR54, SLC35F1, RTL9, AFG2A, MLLT6, PARP6, COL13A1, NEURL2, CCDC88C, CUL4A,
MON2, CD59, BMPR2, ASPRV1, TBCK, TRABD2B, TMEM102, MDK, NEDD4, PSMF1, H2AC6, MGST3, PLAAT2, AKAP13, STK35, CD99, SLC41A1, TRHDE, TGFB2, SPHK1, SAXO2, MAP3K2, PDE4D, C21orf58, CD177,
RAB31, PPAT, P4HTM, RFX1, RAET1L, NCALD, ALDH6A1, PPM1N, HDAC4, LRRC74B, FAAP20, GALNT2, NT5C3B, SLC26A2, SCYL1, TUBGCP6, CACNB3, RO60, TMX1, AIM2, ZNF496, CYBC1, RAB39A, DTX4, GRAMD1A,
ZMYND19, FURIN, GTF2I, STYXL1, RPAIN, ZSCAN10, ERLIN2, MSC, GARIN5B, WNK2, SMCR8, MGAT5B, LOC114841037, KCNH8, ST3GAL1, DCAF8, INSL4, RNF13, LZTR1, PAG1, RTF1, SPNS1, LNPEP, MYC, IQANK1,
DNAJC4, EXT2, CRY1, CNGB3, SLC16A10, TSPAN4, TTC13, KLHDC3, NEK6, SLC71A2, EZH2, LHX9, TPH2, PIMREG, GTF3A, FAM107B, NR3C2, TMEM255A, PPA2, FCHSD1, SKIDA1, SGF29, PRPF6, KBTBD2, ARHGAP12,
RAB4B, LIN52, IL6, TSR3, AHSA1, LRCH3, CFAP298-TCP10L, KCNIP2, ENDOU, MRPS35, BBS5, SPAG1, ERO1A, COPE, AGL, EIF3B, MFSD1, C4orf33, LANCL1, ZBTB43, EMG1, GIMAP1, UBAP1L, SCN5A, FAM25A,
COP1, PXN, VIL1, FBXW9, RAB7A, CD53, APOC4, CRYGN, RBM7, POLD3, DHRS11, ATP8B1, CDK8, MKRN2, MARS2, ZNF268, TRAV10, PCYT1A, PRDM10, ZNF217, AKT2, TNNC1, CARMIL1, FBXO39, EPC2,
EBF1, SMAD1, TOMM22, POLE3, ENDOD1, ANKRD27, TRIM67, ZNF142, ZNF845, RUNDC3B, RITA1, GRN, CA6, RPUSD4, RAE1, RABEPK, EIF6, CSNK1G3, ODF2, MTRES1, GMIP, MICU2, ERI2, GID8, KLK2,
PTPRA, TREX1, DOLK, KLC4, SRCIN1, LOXHD1, GALNT15, SLC27A1, STXBP4, SNTG2, ATF2, PRKAB2, DNM1, MLPH, DDX21, MYOF, DOCK5, MARK1, ZNF774, MOB1A, HNRNPC, CCDC40, TRAJ34, STIP1, LCA5L,
GGCX, C9orf153, SPPL2B, PIPOX, MYO1D, RNF144B, CKS1B, ZNF790, MX1, ATP5MK, LYVE1, EPHA3, MTMR4, NOC3L, PLEKHF1, BRAP, VAC14, IGSF9, QRSL1, BCAS1, PARPBP, SEMA6A, RAB33B, RELL2, CD99L2,
AMACR, MRPS7, ZNF529, RNH1, EXD1, ALG10, SLC25A26, ASCL1, BNIP1, RBM19, SLC32A1, KCNQ2, DKK2, RASAL2, MAN2B2, ZNF335, INPP5F, SNF8, RP2, DCBLD2, ACTR3C, MTRR, CEP192, WRNIP1, HYI,
YIPF3, MYL6, NRCAM, HYKK, CADM2, GNL3L, TMEM11, ZNF331, ZNF513, GNPNAT1, NR2F2, ZFTRAF1, TAPBPL, EIF4A1, MAD2L1BP, SCG2, FAM25G, NDUFC2, VASH1, COX7C, UAP1L1, DHRS13, UQCR11, FUNDC1, TMEM119,
IL17RC, SLC35D4, ZNF266, KIFC1, ANKRD17, FAM47E, MLH3, IFITM5, GPATCH4, PCLO, TANK, SAXO4, DRC7, SRGN, JUN, TDRKH, PARP11, KRABD3, TMEM59, COQ7, SNAPC1, SLC39A8, FBXL12, GNAS, ERC1,
AP2B1, PSMD13, OGDH, HEXA, PACRG, B3GNT7, POLG, FARS2, TIMM8A, UBOX5, HIRIP3, P2RY10, IDE, MOB3C, ZNF808, MZT2A, ANO10, PRPF39, KLHL8, SMARCD2, MED18, METAP1D, PIGP, KLF5, ZNG1E,
EIPR1, UBE2S, STK11, WDR73, TMEM219, GPSM2, LRRC37A3, TENT5B, GRK6, C6orf141, MST1, ZKSCAN7, UTP6, PTGES2, NDUFB4, ITK, BLOC1S3, BIRC7, PARVB, SRGAP2C, EXOSC1, LY6E, GHRHR, CACNA1A, TSSK6,
ACADVL, NUDT1, UHMK1, COL25A1, ANP32B, CAV1, PLPP5, GCC1, MITF, H1-2, ODAM, CYTH3, LAMB2, SH3YL1, TEX22, ANKHD1, ARNT2, DTX3L, CEBPZOS, MRPL16, PSTK, SLC30A9, PPP2R5C, SETD7, NME2,
PIH1D1, HMMR, UQCRC2, AQR, SCARB1, DAZAP2, SDR42E1, RAD23A, NAT9, GPR68, FN1, DNTT, HSBP1, PDCD2L, FAM53C, YWHAZ, CPA4, MYOM1, TRAV8-2, PRKCB, WDR91, RBM4B, SYNJ1, SEPHS1, CCNYL1,
MAP6D1, SHC4, SPRED3, GPN3, GATD3, CRACDL, ZDHHC7, MARCHF10, TPD52L2, GRB7, ZC3H11D, TSNAXIP1, BCAT1, GFM2, ZCCHC4, OPA3, ZNF879, ADCY9, MISP3, PLAC9, SLC25A3, ITPR2, CDKN2C, ABLIM2, NBEAL2,
CADPS, AHNAK, ATP2C1, SACM1L, ELMOD3, NCEH1, GNB2, GLCE, PAPOLG, PMM1, UACA, AHSG, TPBG, CCT3, TRADD, STX3, MAP3K8, CD46, STRN3, PPP3CA, QSOX2, HDIP1, WFDC13, RASSF2, TLE3,
RPH3AL, COPA, ZNF438, CWC27, NICN1, SIL1, ELAVL1, GRIA1, PTGDS, MRPL52, SNX3, GMFG, C4orf46, RBBP8NL, CIAO2B, PHF8, MRPL32, RAPH1, C3orf18, CDK5RAP1, TSTD2, FBXL13, KIAA0319, ENPP3, NCBP1,
MDM4, IGLV3-21, SOHLH2, FITM1, C15orf61, POLI, DNAAF4, MIF4GD, GLIPR1L1, RAB27B, PPWD1, ZNF329, CCDC174, ULK4, FBXL6, PLXNB1, PLAUR, ASAH2B, FAM174C, ARHGAP26, FIG4, CHCT1, UBTF, ATG2A, MAP2,
H2AC7, CORO7, L3HYPDH, CALM2, DUSP5, SUCLA2, DDX24, DCTN5, ARHGAP19, ADGRE2, CACNA1D, HSD17B1, CD164, ADCYAP1, MNAT1, PIP5K1C, ITFG2, MTX3, KIF6, GNRH1, BCL2L14, PILRA, OCC1, CTBP1, ARMC12,
IMP3, CNOT11, RAN, SP4, ORC1, ZNF202, PLK3, SFRP4, COG1, EVI5L, SLC2A4, TBX3, ABCD2, TBC1D25, ERGIC3, ZNF414, CNTN2, ADCYAP1R1, SLC7A6OS, SRSF6, INPP5A, MFRP, TUBA1C, KCTD12, ZC3H3,
LGALS1, ATG3, MBD3L1, ATG4A, TRIO, TKT, EIF4A2, CCT2, CCDC97, HRH1, SRR, BORA, SETD1A, TBC1D31, SNAP47, CD24, CD180, SHMT2, PUS1, COG7, ZFYVE16, IFT74, PIGBOS1, ARHGAP25, ZSCAN20,
H6PD, FERRY3, SETD9, RNF183, PJVK, PIK3CB, WDR5, PSMD10, HK2, LGR4, NXT1, IFI30, HSD17B10, EXT1, RSRC2, CALCOCO2, SFXN5, KIF1C, GARRE1, CD37, P2RX7, MFAP4, RNF222, SLC4A9, SND1,
UBE2K, ZNF599, STEAP1, TMF1, UBA52, MED14, CCDC30, SAMD12, KBTBD8, ABHD17B, ZNF470, MPHOSPH10, PLAC8L1, CCDC32, PRPSAP1, ASNSD1, FAM156A, AHCY, CACUL1, PPP1R42, ZNF280D, ABTB1, LILRA1, TAF4B, CCDC175,
MRPL50, TMEM131, SPTBN1, ELN, NDEL1, SERINC5, ENDOV, EIF3A, FCF1, CORO1B, KDM2B, SPRTN, ZSCAN22, RUFY4, STXBP5L, LRRC40, CRAMP1, PEX14, TP53TG5, KLF13, CEBPB, NARS2, TMC6, MRPL20, ANKIB1,
TTK, PLXNA4, FBLN1, SP140, CAMK1, MACIR, B3GALNT1, SDK2, MYZAP, MARCHF7, LYPD4, KIF27, LINS1, PFN2, NFIL3, NNT, TMPRSS4, NKX6-1, CAPS2, FMNL3, BAIAP2L2, DHRS7, ANTXR1, ALOX15, RPL12,
YME1L1, G2E3, MYDGF, RPL27A, CORO2A, CCNG2, PEX11A, CLSPN, MAGEA11, UBE2D1, CHRNB4, FBXO17, KCNK16, ERP29, KCNC2, FOSB, CYP27A1, PLPP6, HYCC1, AXIN1, DTD2, DNPEP, GRIN2B, MDFIC, UBE2M,
SSTR2, BMP2K, PSMD3, HSPBAP1, CARTPT, CRNN, TSPAN11, SLC39A6, PCDH8, PRKACA, RGS9BP, C19orf81, GALNT18, HMG20A, OSR2, GIGYF1, TRIAP1, C5orf22, BRINP2, SLX4, CHRM1, LETM2, MYH7, NEIL3, DNAL4,
SCFD1, CALN1, MGAT2, ASB3, FGF12, PCDH12, ANG, YWHAQ, LCE1A, SLC35B4, HMG20B, CNGA4, CCNB1, EEIG1, ADGRE3, NAA15, IFT70B, CDH18, ENOX1, TCF25, UNC50, P4HB, HES6, ACOXL, ANKRD13C-DT,
SH3BP5, TBCC, P2RY1, CYP4F3, HYAL3, ARSI, TRIP12, SHE, CFAP276, ANTXR2, CALHM3, TBPL1, FANCG, KRI1, COX16, SEPTIN2, MRPS2, KRTCAP3, RNF167, CDHR3, SYT12, SERPINF2, CACHD1, FKSG62, FGD3,
STARD10, MIEF1, STMN1, QTGAL, HDHD3, M1AP, TOGARAM2, OSGIN2, PPP6R2, HLA-F, ZNF585A, COG5, PECAM1, DMGDH, THOC5, FAM124A, PHF12, PTPRH, CABLES1, ZBTB41, UNC13A, ASTL, SERPINB8, PAX8, ACSM6,
IL6ST, CHCHD7, PPFIA4, CYB561A3, SCRN3, SLC35B1, LRAT, VARS1, SDHAF1, JARID2, RBM42, ILF3, ATP5F1A, EPM2AIP1, ZNF416, ATOSB, CCZ1B, AMBRA1, AAGAB, NR2E3, FILIP1L, PPCS, CCDC191, TMPO, TPT1,
IRF4, SPATA24, SRPRA, GSTM4, RAD21, LMO3, MINDY2, ZNF264, KLHL32, MTM1, GDNF, OSTF1, SPPL2A, SEZ6, ARL8A, SNRNP35, NOAZFP, COMMD8, UBA1, TBC1D30, ALDH3A1, ARFIP2, RHBDD2, AQP11, MYO18A,
NCBP2, METTL17, UBXN2A, MEIS1, CST6, IRGQ, RHEBL1, ZRANB3, DNLZ, OPRM1, VAMP7, LCORL, NSFL1C, C1GALT1, UFM1, SPATA21, RIC8A, F11R, GTSF1L, MAN1A2, ASAH1, KCNH6, FGFRL1, IFNAR2, CEACAM1,
MET, SEMA4D, HDLBP, EPS8L3, GUF1, MIPOL1, BAMBI, SEPSECS, HBA1, SCRT1, ARMC1, ZNF79, PITPNM1, MAP4, C1QTNF3, SDHAF4, ERCC1, HSPB6, CATSPERT, ABCA10, ADSL, C9orf43, EPHB3, RGPD8, FGFBP2,
ZFAND1, STEAP2, HIRA, CMTM8, TXNDC17, CRTAM, RASSF3, RBM4, ZNF823, BORCS8, TSPAN3, MLLT3, RPTOR, ATP6V0E1, SLC25A38, CHCHD3, CRADD, FPR1, DYNC1I2, GALNT10, METAP1, DEFB126, DIPK1C, PGF, FKBP11,
GAR1, PFN4, GLB1L, NDUFB5, FBXO36, PGAM4, TRBJ2-2, ATP7B, TAL2, SLC38A10, ZBED8L, VPS50, PICALM, ANKRD23, MRPS18B, SPMIP6, OR1N1, TIGD2, TNS4, CDK14, FAM133B, NUPR1, MAP2K4, BSG, AGGF1,
NXF1, CNIH1, ZDBF2, LRRC20, HCFC1R1, MTCP1, METTL9, YARS1, NHLRC2, CCDC66, PGBD5, IQGAP1, RHPN2, MTERF1, MIDEAS, NOP9, EPN1, VCL, MDH2, NHS, BCLAF1, PIGW, RNF212, NOL12, GCSH,
PSMA5, TNNI3, PNMA1, MAPK14, PRXL2A, HAUS7, DNAJC21, S100A16, TMEM78, DONSON, TTC14, CDK11B, SCNM1, IL1RAP, GSK3A, ACTL6A, PAEP, FKBP7, UBFD1, EPS15, CCND1, API5, E2F2, TLE6, EPB41L2,
AKAP6, CWF19L1, BBLN, PDGFA, ERI1, METTL1, ELP6, RPS6KC1, FRAT2, NELFCD, ZNF284, FOXB2, MED19, NDFIP1, SUN1, ALG9, NR2C2, PSMD14, GREB1, RPS20, ZNF391, RRM1, ANKLE2, DIPK2A, VTI1A,
MYO1E, PLEKHH3, RHOC, RCN1, SNRNP27, CTSK, CITED1, MCIDAS, ASNS, IER3IP1, SPAG7, ZFP91-CNTF, MATN3, SYT5, NANP, ATOSA, RPRD1A, DPF2, DNAJC5, ANXA5, FXN, MCTS1, UROS, XRCC5, UBA3,
SETX, ZNF875, RYK, MKI67, TANGO2, KIF5C, RAB20, KRTAP12-2, KCTD2, TFF3, ABAT, PLEKHG3, SIRAL1, OOSP4B, ZNF668, MORC2, RNF10, RTL10, LLPH, ZNF493, ZNF574, LYNX1, PRRG4, KRCC1, EMC10,
MYO10, MAMSTR, MCFD2, ATP1A1, PPP3CC, FAM169A, ZMYM3, UNKL, ZNF35, H3-3A, CHAT, TMEFF1, OXR1, TAF5, SUOX, PPIF, C1QC, ADAMTSL5, CTNNA2, CST8, ASAH2, HPS3, ZNF843, ARRDC4, S100A4,
CPLANE1, TTYH3, ALG12, JUP, TANC2, SNX25, NPNT, GPA33, THOC3, ZNF10, SEC23B, TMEM167A, KDM2A, PGAM2, TMUB2, CLDND1, CLSTN1, NXPH3, CRLF1, PRICKLE1, RPL15, MAPK8, CRIPT, LRRC52, H2BC18,
CHAC1, TMEM106B, PTPN23, SCGB1D2, CRACR2B, TARS3, FHOD3, NT5DC4, ESF1, RCAN1, POLK, RPS6, LDLRAD3, TPK1, DDAH1, EIF1, MLLT1, LUM, AKNAD1, LSM1, SLC17A2, TMEM154, ADM2, B4GALT7, TBX2,
CNDP2, SLC22A15, PIP4K2A, IGFLR1, SSR3, LPO, SIX1, DNAH3, ZNF101, GNMT, IL1R2, ICMT, S100PBP, IL22RA1, TMEM70, MTRNR2L1, SULT6B1, TSPAN15, GPHRB, SMIM35, KSR2, PSMA3, ARL14EP, CSF3R, LSM2,
HNRNPH3, ME1, ZNRD2, RNF38, ZMIZ2, DDX39A, TCERG1, ODAD2, MTMR8, PINK1, LDAF1, CCDC142, ANKS3, PYURF, CRCP, MEN1, NUMB, H2BC26, CMC2, ZNF354A, ANKEF1, CD4, PLEKHH2, PIGK, SLC25A30,
ERAL1, ATF1, EDA, ZSWIM5, UQCR10, RIPK1, AK3, ZDHHC4, CHRNA1, ZNF316, MPPE1, EIF4E3, TERT, CHST15, ARMC9, LRRC59, PSAT1, VAMP3, TTC9C, GSTM2, CCL15, PRPSAP2, CLN6, JOSD2, ATP6V1E1,
EME2, HCFC1, FBXO2, HEATR5B, KATNA1, SLC2A5, CSH2, NTRK2, ZNF669, CD82, ZMPSTE24, MANEAL, RAD54B, VWA7, ZNF786, RAB33A, GYG1, GTF3C4, TP53RK, FOXJ1, SFI1, DYNLL2, IBA57, QARS1, KDM4C
